ABHD17C
Homo sapiens, miEAA, miRTarBase mature

microRNAs (30):
hsa-let-7a-5p, hsa-let-7b-5p, hsa-let-7c-5p, hsa-let-7d-5p, hsa-let-7e-5p, hsa-let-7f-5p, hsa-let-7g-5p, hsa-let-7i-5p, hsa-miR-101-3p, hsa-miR-106b-5p, hsa-miR-1252-3p, hsa-miR-128-3p, hsa-miR-145-5p, hsa-miR-183-5p, hsa-miR-19a-3p, hsa-miR-19b-3p, hsa-miR-202-3p, hsa-miR-216a-3p, hsa-miR-26b-3p, hsa-miR-27a-3p, hsa-miR-27b-3p, hsa-miR-3182, hsa-miR-3646, hsa-miR-3681-3p, hsa-miR-4458,
hsa-miR-4500, hsa-miR-4652-3p, hsa-miR-513a-5p, hsa-miR-545-5p, hsa-miR-98-5p
